Set: PMC11011684__F3
Species: Homo sapiens
Database: Harmonizome dataset PFOCR Pathway Figure Associations 2024
Description: Gene Expression Patterns Associated with Survival in Glioblastoma (Pathway Figure Optical Character Recognition, )
Study: PMC11011684
Link: https://pfocr.wikipathways.org/figures/PMC11011684__F3.html
Set type: pathway
Association: protein-pathway associations extracted from figures in published literature
Measurement: association by literature curation

Genes (14):
SMAD3 NGFR WIF1 EP300 SMAD4 COL1A2 PRKCA PLCG1 MTOR YBX1 RHO CTNNB1 IGFBP3 EGFR
